PMC2742312-1479-7364-3-3-221-S3.PDF-153-HOXA11 HOXA11
Homo sapiens, Enrichr library Rummagene transcription factors

Study: PMC2742312
Set type: gene sets mined from supplementary tables of open-access papers
Resource: https://rummagene.com/

Genes (21):
- FKBP9 (FKBP prolyl isomerase 9)
- ELMO1 (engulfment and cell motility 1)
- STARD3NL (STARD3 N-terminal like)
- RALA (RAS like proto-oncogene A)
- YAE1 (YAE1 maturation factor of ABCE1)
- AQP1 (aquaporin 1 (Colton blood group))
- ANLN (anillin, actin binding protein)
- CHN2 (chimerin 2)
- HIBADH (3-hydroxyisobutyrate dehydrogenase)
- EPDR1 (ependymin related 1)
- FKBP14 (FKBP prolyl isomerase 14)
- NT5C3A (5'-nucleotidase, cytosolic IIIA)
- SEPTIN7 (septin 7)
- ZNRF2 (zinc and ring finger 2)
- NOD1 (nucleotide binding oligomerization domain containing 1)
- JAZF1 (JAZF zinc finger 1)
- HOXA11 (homeobox A11)
- RP9 (RP9 pre-mRNA splicing factor)
- TAX1BP1 (Tax1 binding protein 1)
- CREB5 (cAMP responsive element binding protein 5)
- AOAH (acyloxyacyl hydrolase)
